14767469-Table2
Homo sapiens, Harmonizome dataset GeneSigDB Published Gene Signatures

Study: PMID:14767469
Link: http://genesigdb.org/genesigdb/signaturedetail.jsp?signatureId=14767469-Table2
Set type: PubMedID
Association: gene-PubMedID associations by PubMedID of publication reporting gene signature
Measurement: association by data aggregation

Genes (44):
- ARF6 (ARF GTPase 6)
- BCAS2 (BCAS2 pre-mRNA processing factor)
- BRME1 (break repair meiotic recombinase recruitment factor 1)
- CCNG1 (cyclin G1)
- CTNNAL1 (catenin alpha like 1)
- CTSO (cathepsin O)
- CUL3 (cullin 3)
- DLD (dihydrolipoamide dehydrogenase)
- DYRK1A (dual specificity tyrosine phosphorylation regulated kinase 1A)
- EBAG9 (estrogen receptor binding site associated antigen 9)
- EIF2S2 (eukaryotic translation initiation factor 2 subunit beta)
- GOLGB1 (golgin B1)
- H1-10 (H1.10 linker histone)
- HAT1 (histone acetyltransferase 1)
- HIF1A (hypoxia inducible factor 1 subunit alpha)
- HSPA4 (heat shock protein family A (Hsp70) member 4)
- KIF5B (kinesin family member 5B)
- KRT1 (keratin 1)
- KTN1 (kinectin 1)
- LAMB1 (laminin subunit beta 1)
- MATR3 (matrin 3)
- MSH6 (mutS homolog 6)
- NT5M (5',3'-nucleotidase, mitochondrial)
- NUCB2 (nucleobindin 2)
- PEG10 (paternally expressed 10)
- PHKB (phosphorylase kinase regulatory subunit beta)
- PNN (pinin, desmosome associated protein)
- POLR2E (RNA polymerase II, I and III subunit E)
- PPP1R12A (protein phosphatase 1 regulatory subunit 12A)
- PRG4 (proteoglycan 4)
- PSMC6 (proteasome 26S subunit, ATPase 6)
- PUM2 (pumilio RNA binding family member 2)
- RND3 (Rho family GTPase 3)
- ROCK1 (Rho associated coiled-coil containing protein kinase 1)
- RXRG (retinoid X receptor gamma)
- SLC4A1 (solute carrier family 4 member 1 (Diego blood group))
- SSB (small RNA binding exonuclease protection factor La)
- TARS1 (threonyl-tRNA synthetase 1)
- TOP2B (DNA topoisomerase II beta)
- UGP2 (UDP-glucose pyrophosphorylase 2)
- USP9X (ubiquitin specific peptidase 9 X-linked)
- USP9Y (ubiquitin specific peptidase 9 Y-linked)
- ZNF165 (zinc finger protein 165)
- ZNF83 (zinc finger protein 83)
